Set: HP_GENITAL_BLISTERING
Species: Homo sapiens
Database: MSigDB 2026.2.Hs, Human Phenotype Ontology
Description: Genital blistering. The presence of one or more bullae on the skin of the genital region, defined as fluid-filled blisters more than 5 mm in diameter with thin walls. []
Exact source: HP:0031464

Members (5):
- KRT5 (keratin 5)
- MMP1 (matrix metallopeptidase 1)
- COL17A1 (collagen type XVII alpha 1 chain)
- COL7A1 (collagen type VII alpha 1 chain)
- KRT14 (keratin 14)
